Organism: Mus musculus
Source: Gene Ontology annotations
Aspect: biological process
Evidence codes: IDA direct assay

Genes annotated directly (1):
- Ahr (aryl-hydrocarbon receptor): involved in, IDA PMID:1314586

GO term: cellular response to 3-methylcholanthrene
Any process that results in a change in state or activity of a cell (in terms of movement, secretion, enzyme production, gene expression, etc.) as a result of a 3-methylcholanthrene stimulus.
Identifier: GO:1904682
Parent terms: is a cellular response to polycyclic arene; is a response to 3-methylcholanthrene
